# SMARCE1P4

Organism: Homo sapiens
Source: miEAA, NPInter mature

microRNAs (6):
- hsa-miR-214-5p
- hsa-miR-382-5p
- hsa-miR-211-3p
- hsa-miR-204-3p
- hsa-miR-205-5p
- hsa-miR-486-3p
